Organism: Escherichia coli K-12
Source: Gene Ontology annotations
Aspect: molecular function
Evidence codes: EXP inferred from experiment; IEA electronic annotation

Genes annotated directly (1):
- patA (putrescine aminotransferase): enables, EXP PMID:12617754; EXP PMID:30498244; EXP PMID:3510672; IEA

GO term: diamine:2-oxoglutarate transaminase activity
Catalysis of the reaction: an alpha,omega-diamine + 2-oxoglutarate = an omega-aminoaldehyde + L-glutamate.
Identifier: GO:0019161
Synonyms: diamine aminotransferase activity
Parent terms: is a transaminase activity
